Disease: Familial Febrile Seizures 3A
Species: Rattus norvegicus
Database: Rat Genome Database disease ontology annotations
Identifier: DOID:9006942
Synonyms: Familial Febrile Convulsions 3A; FEB3A
Parent terms: is a familial febrile seizures
Evidence codes: ISO sequence orthology

Genes annotated directly (1):
- Scn1a (sodium voltage-gated channel alpha subunit 1): ISO from ClinVar PMID:15805193
